# H3K27me3 Breast Myoepithelial Cells

Organism: Homo sapiens
Source: Enrichr library Epigenomics Roadmap HM ChIP-seq
Set type: genes marked by a histone modification in a cell type, from ChIP-seq
Resource: http://www.roadmapepigenomics.org/

Genes (1051):
MIR188, MIR346, PROKR1, CEACAM6, SOX30, CGB7, MAGEB6, LRRC38, MIR1197, WIPF3, SHH, KLHDC9, OTOP3, NKX6-3, TRPC4, TREML4, NOTCH3, OR3A4P, PRLH, ARHGEF9, CDH22, TUBB4A, CALB1, DLGAP4, PACSIN1,
CER1, LRRC18, PIGA, HTR1A, PSG6, ASPHD2, KRT19, MIR708, IL36G, RGS22, IL1RAPL1, KRTAP10-5, NMBR, SLC6A12, KCTD8, C5AR1, PTPN5, MIR136, MMP15, GRM3, FAM81B, CNKSR2, ATAD3C, CH25H, SLC26A5,
GPR26, SIX6, NPFFR2, SFRP5, LCE1C, LTF, CCL4L1, CCK, UMOD, SFTPA1, GPR174, ACSBG1, CDX1, KCNA3, ALOX15, PTPRR, TSR2, DNAH8, IL1RAPL2, SERPINA9, THBS4, KRTAP5-10, SHISA8, MAP7D2, NPPB,
SYT2, PRTN3, FLT3, APLN, FSTL5, CR2, CR1, ZDHHC9, FRMD8, ITGA4, CT45A7, TAS1R3, EFHB, OR4C3, OR5AU1, TCIRG1, AVPR1A, GPR88, FRG2C, CDHR5, KRTAP5-2, MAGEA3, CENPV, LYZL6, LCE1E,
PIK3CD, CLGN, SLC44A5, FCGBP, CLVS1, KRTAP10-10, RPS6KA6, NXF3, SSX5, PCSK2, LCN10, IDH3G, OR10A4, MIAT, HS3ST3A1, ABCG2, TAB3, GNG4, ATF7IP2, CAMK2B, NETO1, KHDRBS2, CGB5, RHOB, SPINT4,
GPR20, TMEM196, KRTAP10-12, RNF223, LDHAL6A, DRD1, DPYS, SPHKAP, MMGT1, ASB18, YY2, ATAD3A, ATP2A3, EMILIN2, MAGEB6B, KRTAP11-1, HCN4, VSTM2B, FGF4, GLT1D1, GPR162, CST9, PHOX2A, NKX2-5, MYO1F,
EXOC3L2, KLHL1, DES, SPOCK2, HELT, P2RY6, CA10, ZFP42, NEFM, SLC5A9, CCDC78, DKC1, ERN2, SRRM4, NIPAL4, GPR158, NMUR2, COL2A1, LRRC15, ANKRD34B, GAS7, OTP, NCAN, TPSAB1, DUOXA2,
SLC6A13, CLDN6, BARX1, SEMA6B, RPL13, CCL3, ESM1, KCNJ10, OR7C2, OR10G8, ZG16, LHFPL4, SPRR2F, AMPH, OR51S1, SNX31, SRD5A2, TMEM176B, OR2Y1, PAX4, SNORD61, BPIFB3, CDH10, ARHGAP6, SLCO5A1,
MARS2, VPREB1, PRDX4, TNFRSF1B, ZC3H12B, LUC7L2, OR1A2, MYO7B, MSC, PSG1, GABRB3, STK33, VRTN, PPP1R14C, BHLHE22, SLC25A5, MAGEA10, ABCB4, ARMCX5-GPRASP2, SSX6P, RESP18, KRT27, GNAS, SLC25A48, VCAN,
SOWAHA, ACVRL1, ST8SIA1, CDH7, BTG2, OR6Y1, ZNF280C, KCNK10, CSMD1, CYTL1, GSX2, PRPS1, OR2J2, IL13RA2, ARMCX5, CREG2, DENND1C, IGFBP3, MLPH, LHFPL3, KLF4, LGI3, OXT, MAGEC2, CELF2,
NID1, NKX2-2, ALDH1A2, CPLX3, CKS2, DIAPH2, CLVS2, TDRD9, CD8B2, SLC6A4, SCN5A, CPNE4, PHKA1, ZCCHC13, PKD2L1, NUP210, TREX2, RBM41, RELN, KRTAP5-7, AGMAT, KCNH6, GAB3, MAGEA6, NXT2,
PRRG1, CEP95, NECAB2, DCAF8L1, POU3F3, MIR431, UROC1, CRHBP, OR2Z1, BMP3, OR7C1, TAC3, ADAM33, FRMD8P1, KLF8, TMC8, CNR1, COL4A5, RNASE3, SLIT2, KCNK9, CR1L, PRSS3P2, UBL4B, CCDC160,
PON1, OR1D4, KRTAP10-1, GRIN3B, SSX9P, DEFB128, FMNL1, OR51D1, CAMKV, NEUROG3, GRIK1, OGDHL, MYOM2, DNAJC22, MAGEA9, OR9G1, RENBP, ASZ1, FOXG1, MUC4, SCCPDH, GRXCR1, CHIT1, MAGEA4, SLC12A8,
GRM1, GRID1, VSIG1, PLCXD3, TEKT1, NDST4, UCHL1, KRTAP10-9, SYNGR3, TPSB2, PURG, SP7, FRG1, MIR184, BLK, SIRPD, MGAT3, MARCO, PRSS3, MAGEA9B, SGCZ, BEGAIN, RAX, CGB3, ITGAD,
SEC14L4, GLDC, OR1D2, MDGA1, UNCX, PRSS1, THBS2, KRTAP13-2, HAPLN4, OR1F1, LYPD4, FMN2, PSG9, SLITRK2, IL11, RPS6KA3, ZBP1, STAG2, TP73, SEZ6, FEZF1, GRID2, PRDM6, LIPG, KCNIP1,
SOX7, LRAT, CACNB2, MYH6, INPP4B, SPTA1, PRSS50, GAL, EPO, CCDC60, DOC2GP, OR52L1, KCNK5, SOX1, FSTL3, SPACA1, CACNA1F, TMOD1, RIMBP2, MYOCD, GNA15, SSX1, CRB3, LEP, UGT3A1,
FGF3, MIR432, SCGN, ASPNAT, MIR323A, SSX8P, MSX1, STC1, ITIH6, IGSF5, NHSL2, CRIP1, GABRA3, SCG3, OR10G3, ATP2B3, RANBP17, LCE1F, SEMG2, CTHRC1, SLC26A9, CLCN5, NAALAD2, SCGB1C1, SIX1,
NRXN1, LCE3A, CT45A1, MIR532, CT45A9, SLC16A8, FRG2, BARHL2, MFSD2B, MUC2, OR10G9, SLC2A14, ACTA1, EFCAB10, SHROOM2, UTS2R, RSPO2, OR12D1, MAGEH1, ZNF462, CDH20, PTPRB, GIMAP7, CACNG2, FAM47A,
OR52L2P, DGKG, NMNAT2, CLEC14A, WNT7A, SCGB2A2, PTGER1, PCDHGA1, GRIA1, SRMS, ASB16, ADCY1, CCL3L3, LRRC25, FAM47B, SUSD1, HMX1, NRXN3, PCDHB8, CEACAM7, NFE2L3, SDF2L1, RP2, LDOC1, OR2J3,
GPRASP2, LGR5, BMP8B, DBX2, HTR2C, CRHR2, GALP, OR10G4, GPC4, COL6A1, CCL8, FAM3B, TBX10, SLC5A1, SNX16, SEMG1, FGF18, SIGLEC6, PTF1A, FAM47C, PGAM4, GABRA1, ACTL9, SSTR2, SSX7,
FOXA3, TDH, DMGDH, HES6, CCR2, USP51, GNAO1, DCAF8L2, P2RY4, KCNQ5, BSPH1, WT1-AS, TBX4, UNC13A, DUOX2, RASAL1, KRTAP10-8, DCAF12L1, NEFL, RTL1, GALNTL6, FRG2B, B4GALNT2, MAGEA11, VWC2,
IKBKG, DCC, TTC39A, KCNA1, TBC1D8B, TEX19, SULT2A1, OLFM3, SYT4, LCE3C, ADAMTS20, STX6, TRIM58, RPL10A, CAMK1D, RBM20, UGT1A5, VSX2, PSG4, PPARG, CDC27, CT45A6, ACSM4, RHCG, MMP19,
ROS1, CRCT1, SLC18A1, PLCB2, NOTO, WRN, CDKN2A, HOXB7, RAPH1, IL21R, CT45A5, KLK12, RASL10A, ASPDH, HS3ST2, GLRA3, RET, ATOH1, NDUFA1, KBTBD13, DNAJB8, KCNK13, SH3BGRL, SSX4, CD33,
ELAVL2, UGT1A3, OR1F2P, PCGF3, KCNA5, MAGEE1, COL15A1, DPPA4, NAGS, HPCA, KCNC2, OR8D1, PPP1R1A, MIR182, POU6F2, ICA1, IGF2BP3, COX4I2, CLCN4, GRM6, ANKRD33B, MIR380, UPRT, SCRT1, RRS1,
PDZD2, ISM2, CRYGD, DLEC1, ASCL2, OR12D2, PDE4D, ZFPM2, CLDN3, TGM2, SYNGAP1, SBSN, OR51T1, IGFN1, CXCL5, NXNL1, GRIN2A, OR51G2, LCE3B, EPX, GFRA1, TEKTL1, OPRM1, PIM2, KCNS2,
TCL1B, TM4SF20, KRTAP10-11, UGT3A2, ELOVL2, RIPPLY2, TRPM3, RIMS2, PRR23C, DPP10, KRTAP10-3, C1QL3, NMU, TCEAL7, GABRG2, UNC5D, GABRG3, PGRMC1, KIRREL3, AIRE, PGLYRP4, DIO3OS, LHB, TTC14, TAC1,
WT1, CXCR3, FHL1, TMEM47, COL6A5, MTNR1B, KCNB2, RNASE2, NLRP12, CYP2F1, KRTAP13-4, OR6K3, KRTAP10-6, UGT1A9, ALDH2, TMEM213, DKK2, CHRNA6, CELF4, HRH3, ZFHX2, OSR2, SYT14, PAX9, OR4D6,
HDX, ST8SIA4, LRFN5, HMGB4, INSM2, ZAP70, TMIE, RSL1D1, PCBP1, XKR5, NRCAM, PGAM1, CGB1, MAGEA8, TEX11, SV2C, CST9LP1, PHF6, GHSR, SLC5A7, MGAT5B, DOC2A, IL5RA, HNF4A, UGT1A8,
ZC4H2, HHIPL2, AGXT2, DOCK2, SPSB4, OVOL1, SLC5A8, LCE3D, GZMM, TMEM176A, EFHC2, PSG7, LSAMP, RBPJL, TAS2R7, CCL11, CRX, CCL18, FLNA, OR2K2, CA8, NMUR1, SLC18A3, SYCP1, PCDH19,
RAI2, AMN, NT5C1A, CAMK1G, IRF8, PCDHA10, SCTR, LHCGR, BHLHA15, FAM43B, POU4F3, NPFFR1, OR1A1, BAALC, MIR496, MIR223, TFPI2, SST, BPIFC, DUSP9, CST11, GLRA2, CHRDL1, COCH, BMP8A,
ADRA1A, CTNNA2, CCKBR, FSCN2, OR10T2, SLITRK1, PEX5L, PRR23B, BPIFA3, L1TD1, PHLDA2, EOMES, FRMD3, SCGB2A1, LCE1B, SMTNL2, TERT, SLC38A1, SPRR2E, OR4F15, IKZF1, CD3G, ARHGAP9, OR2C1, SPATS1,
MCTP1, ISL2, ESRRG, FAIM, ANKLE1, OR1D5, GJA10, PNOC, CGB8, FSIP2, CPXM2, OR10V1, EGFL7, BAIAP2L2, CD99, OR2B2, WFDC12, CALY, OTOP1, FGF17, UGT1A10, CABIN1, RPRM, HTR6, CCL4L2,
SPRR2G, CDCA7, TRIM63, TRPA1, AMOT, LY9, NAP1L3, GREB1L, SSX2, GPR179, CCL20, DMRT3, DLG3, ACSL6, PSG3, SLC25A33, ARID3C, OR5I1, HYDIN, DPYSL3, LAMP2, ZNF382, OR4D1, PRKCG, FLT4,
OPRK1, GNA14, C1QTNF4, LHX5, OR7E24, ADCY8, CHN1, SLITRK5, DCAF12L2, WNT3, CPN1, TCF24, SSX2B, KLHL13, MAG, TYR, HAGHL, SFTPA2, EGR4, SLC35F3, SEC31B, PRR23A, PRR16, CNTNAP4, SAMD14,
KIF19, PPP3R2, ACADL, RYR3, ATAD3B, KCNH7, SMPX, ATP6AP1, CCL13, NODAL, PLXNC1, ZMAT1, SPRR2A, FAM199X, LEF1, GABBR2, NOX3, LDHAL6B, MFSD6L, UGT1A4, PTCHD3, SCGB1C2, MIR218-2, SLC30A10, BOLL,
GJB6, CTXN2, GRK1, BHMT2, CEACAM1, PRDM13, TLL1, UBE2A, GP5, GRM5, SNX18, FUT9, PRLHR, SPRR2D, OR7G3, AOC3, MYH1, HTR1B, ZYG11A, SLC2A3, SLC5A4, RASGRF2, FAM120C, PCDHB2, CLDN5,
SPRR2B, MIR137, SSX4B, SHISA2, ABCC4, MIR128-2, DDX5, CT45A8, ADM2, OR2J1, UGT1A7, GJB1, GATA6, RIIAD1, ADAMTS19, TPH2, OR4D10, MYH9, SYNDIG1L, ADRB1, ZNF729, RTBDN, NLRP5, RNASE11, KCNG2,
DMRTA2, ITGA8, ANKS6, SLC24A4, PGK1, ISLR2, TMPRSS9, TM4SF5, AADAT, CLDN14, MMP17, PCDHA9, RNF222, SLC22A16, OR2AT4, RGS4, SLC35F1, TMEM235, FLT1, SOX21, PRSS2, MYRIP, PSG8, DEFB135, RHOH,
ANPEP, CCL24, SSX3, NPW, REEP1, SERTM1, PAPLN, SAMD11, APOOL, PCDH10, DAPK1, AFG2B, SAT1, BCL6B, CT45A10, IGFBP7, TNR, TMEM59L, TACR3, RBM46, ITGB1BP2, CXCL12, CD72, SOX11, NONO,
RASGEF1C, SSR4, TKTL2, WNT2, RSPO3, CNTNAP5, CYP2F2P, KRT72, GADL1, AIFM1, POMC, NEUROD6, MS4A7, CCL4, CACNA1G, SLC22A7, LIN28A, CXCL6, OR8B8, ACTRT2, CENPA, KCTD19, PCDHB13, MSN, SLC17A1,
CST9L, GIMAP8, MAGT1, MCTP2, CCL3L1, KRTAP10-2, IDS, MYF5, GRIN3A, KCNA7, OR1I1, CYP26B1, KRTAP7-1, CT45A2, KRTAP10-4, ZSCAN18, SLC26A4, TMEM174, CKM, F7, EPHA3, CEACAM5, CT45A3, DYSF, LCE3E,
FAM186A, IQSEC2, CGB2, FOXR1, MIR154, HDC, CHST13, EPHX3, RAP1GAP, NEFH, TRPC7, CADM3, RYR2, GCM2, TNFRSF13C, IL12RB2, ZNF121, ATP8A2, SLITRK3, FAM47DP, GABRA4, KCNJ3, REM1, SIX3, GJD2,
CD8B
